Organism: Homo sapiens
Source: Harmonizome dataset GAD Gene-Disease Associations
Set type: disease
Association: gene-disease associations curated from genetic association studies
Measurement: genetic association by data aggregation from genome-wide association and other genetic association studies

Genes (14):
F13A1, IFNG, MTHFR, F5, FGB, ITGB3, IL1B, IL10, APOE, F2, ACE, TNF, SERPINE1, APOB

Set: recurrent pregnancy loss
disease cluster belonging to disease group other (Genetic Association Database)
